hereditary spherocytosis
Homo sapiens, Harmonizome dataset DISEASES Text-mining Gene-Disease Association Evidence Scores

A congenital hemolytic anemia characterized by the production of red blood cells with a sphere shape, rather than the normal biconcave disk shape. (Human Disease Ontology, DOID_12971)

Set type: disease
Association: gene-disease associations from automated text-mining of biomedical literature
Measurement: association by text-mining

Genes (83):
- ANK1 (ankyrin 1)
- SPTB (spectrin beta, erythrocytic)
- SLC4A1 (solute carrier family 4 member 1 (Diego blood group))
- EPB41 (erythrocyte membrane protein band 4.1)
- EPB42 (erythrocyte membrane protein band 4.2)
- SPTA1 (spectrin alpha, erythrocytic 1)
- PKLR (pyruvate kinase L/R)
- RHAG (Rh associated glycoprotein)
- DMTN (dematin actin binding protein)
- PKM (pyruvate kinase M1/2)
- TAF3 (TATA-box binding protein associated factor 3)
- PIGA (phosphatidylinositol glycan anchor biosynthesis class A)
- CD47 (CD47 molecule)
- KCTD6 (potassium channel tetramerization domain containing 6)
- GYPC (glycophorin C (Gerbich blood group))
- PCMT1 (protein-L-isoaspartate (D-aspartate) O-methyltransferase)
- ANK2 (ankyrin 2)
- ADD3 (adducin 3)
- OSGEP (O-sialoglycoprotein endopeptidase)
- ADD2 (adducin 2)
- DNM2 (dynamin 2)
- STOM (stomatin)
- PRDX2 (peroxiredoxin 2)
- EMC10 (ER membrane protein complex subunit 10)
- ANXA7 (annexin A7)
- BLOC1S6 (biogenesis of lysosomal organelles complex 1 subunit 6)
- ICMT (isoprenylcysteine carboxyl methyltransferase)
- LSS (lanosterol synthase)
- SEC23B (SEC23 homolog B, COPII component)
- SLC26A8 (solute carrier family 26 member 8)
- SLC6A6 (solute carrier family 6 member 6)
- GYPA (glycophorin A (MNS blood group))
- HP (haptoglobin)
- UGT1A1 (UDP glucuronosyltransferase family 1 member A1)
- HPR (haptoglobin-related protein)
- SLC26A7 (solute carrier family 26 member 7)
- PRKG1 (protein kinase cGMP-dependent 1)
- UGT1A6 (UDP glucuronosyltransferase family 1 member A6)
- ADD1 (adducin 1)
- G6PD (glucose-6-phosphate dehydrogenase)
- FTL (ferritin light chain)
- FTH1 (ferritin heavy chain 1)
- OBSCN (obscurin, cytoskeletal calmodulin and titin-interacting RhoGEF)
- SLC4A3 (solute carrier family 4 member 3)
- GAPDH (glyceraldehyde-3-phosphate dehydrogenase)
- ICAM4 (intercellular adhesion molecule 4 (Landsteiner-Wiener blood group))
- RPIA (ribose 5-phosphate isomerase A)
- TFRC (transferrin receptor)
- GET1 (guided entry of tail-anchored proteins factor 1)
- JAK3 (Janus kinase 3)
- LAMA5 (laminin subunit alpha 5)
- ETHE1 (ETHE1 persulfide dioxygenase)
- HBB (hemoglobin subunit beta)
- KL (klotho)
- MBD1 (methyl-CpG binding domain protein 1)
- KLF1 (KLF transcription factor 1)
- TRPC6 (transient receptor potential cation channel subfamily C member 6)
- BCAM (basal cell adhesion molecule (Lutheran blood group))
- HFE (homeostatic iron regulator)
- BPGM (bisphosphoglycerate mutase)
- PGAM2 (phosphoglycerate mutase 2)
- SLC35A2 (solute carrier family 35 member A2)
- SLC5A7 (solute carrier family 5 member 7)
- CSNK2A1 (casein kinase 2 alpha 1)
- CYS1 (cystin 1)
- ABCB6 (ATP binding cassette subfamily B member 6 (LAN blood group))
- AK1 (adenylate kinase 1)
- PGAM1 (phosphoglycerate mutase 1)
- RIPK4 (receptor interacting serine/threonine kinase 4)
- ACP1 (acid phosphatase 1)
- GPT (glutamic--pyruvic transaminase)
- CUL3 (cullin 3)
- SMPD1 (sphingomyelin phosphodiesterase 1)
- ASPN (asporin)
- SLC25A20 (solute carrier family 25 member 20)
- ACHE (acetylcholinesterase (Yt blood group))
- UMPS (uridine monophosphate synthetase)
- HBA1 (hemoglobin subunit alpha 1)
- COG2 (component of oligomeric golgi complex 2)
- HBA2 (hemoglobin subunit alpha 2)
- PTAFR (platelet activating factor receptor)
- TF (transferrin)
- SRI (sorcin)
